propionyl-CoA C2-trimethyltridecanoyltransferase activity (GO:0050632)
Mus musculus, miEAA, GO Annotations indirect mature

microRNAs (1):
mmu-miR-17-5p
